Organism: Homo sapiens
Source: GenCC gene-disease validity submissions

Genes (2):
- HTT (huntingtin): definitive (autosomal dominant, Ambry Genetics); definitive (autosomal dominant, ClinGen) PMID:7668287 PMID:7820679; strong (autosomal dominant, Labcorp Genetics (formerly Invitae)) PMID:8401587 PMID:8458085; supportive (autosomal dominant, Orphanet) PMID:20301482 PMID:21566141
- SLC2A3 (solute carrier family 2 member 3): supportive (autosomal dominant, Orphanet) PMID:24452335

Disease: Huntington disease
Identifier: MONDO:0007739
